Relations of Homo sapiens PLD2 in curated interaction databases, through Pathway Commons

PLD2 interacts with ACTB (BioGRID/HPRD) [PMID 11373276]; ACTN1 (HPRD) [PMID 10801846]; ALDOA (BioGRID/HPRD) [PMID 11876650]; ALDOC (HPRD) [PMID 11876650]; AMPH (BioGRID/HPRD) [PMID 10764771]; ANKMY2 (BioGRID) [PMID 35007762]; ANLN (BioGRID) [PMID 31586073]; APP (IntAct) [PMID 32814053]; AQP3 (BioGRID/HPRD) [PMID 14675200]; ARF1 (BioGRID/HPRD) [PMID 10801846, 11373276, 12519790]; ASIC2 (BioGRID) [PMID 33961781]; ASRGL1 (BioGRID) [PMID 33961781]; ATG7 (BioGRID) [PMID 33961781]; BAG2 (BioGRID) [PMID 33961781]; BAG3 (BioGRID) [PMID 35007762]; BAG4 (BioGRID) [PMID 35007762]; BAG5 (BioGRID) [PMID 35007762]; BIN1 (BioGRID/HPRD) [PMID 10764771]; BRAF (BioGRID) [PMID 27034005]; BSG (BioGRID) [PMID 33961781]; BSND (BioGRID) [PMID 33961781]; CACNG5 (IntAct/BioGRID) [PMID 28514442, 33961781]; CACNG7 (BioGRID) [PMID 33961781]; CAMK2A (BioGRID) [PMID 33961781]; CAV1 (BioGRID/HPRD) [PMID 10675563, 14675200].
PLD2 interacts with CAV2 (BioGRID) [PMID 10675563]; CCDC107 (IntAct/BioGRID) [PMID 28514442, 33961781]; CCNF (BioGRID) [PMID 36114006]; CDH5 (IntAct/BioGRID) [PMID 28514442, 33961781]; CDH8 (IntAct/BioGRID) [PMID 28514442, 33961781]; CDK5RAP3 (IntAct/BioGRID) [PMID 28514442, 33961781]; CFL1 (IntAct) [PMID 17853892]; CFTR (IntAct) [PMID 17110338]; CHRM3 (IntAct/BioGRID) [PMID 28514442, 33961781]; CIB2 (BioGRID) [PMID 33961781]; CRYL1 (IntAct/BioGRID) [PMID 28514442]; CSK (HPRD) [PMID 12697812]; CUL3 (IntAct/BioGRID) [PMID 21145461]; CXCR4 (BioGRID) [PMID 33961781]; DDI2 (BioGRID) [PMID 35007762]; DDR2 (IntAct/BioGRID) [PMID 35384245]; DNAJA1 (BioGRID) [PMID 26186194]; DNAJA2 (BioGRID) [PMID 33961781, 35007762]; DNAJB1 (BioGRID) [PMID 35007762]; DNAJB14 (BioGRID) [PMID 35007762]; DNAJB4 (BioGRID) [PMID 35007762]; DNAJB5 (BioGRID) [PMID 33961781]; DNAJC7 (IntAct/BioGRID) [PMID 28514442, 33961781, 35007762]; DPYSL2 (HPRD) [PMID 11741937]; DYNLT1 (BioGRID) [PMID 33961781].
PLD2 interacts with DYNLT2B (BioGRID) [PMID 33961781]; EGFR (BIND/BioGRID/HPRD) [PMID 9837959]; EGLN1 (BioGRID) [PMID 26611735]; EIF4A2 (BioGRID) [PMID 35007762]; FKBP5 (BioGRID) [PMID 35271311]; FTL (BioGRID) [PMID 33961781]; FTSJ1 (IntAct) [PMID 17353931]; FYN (HPRD) [PMID 12697812]; GAPDH (BioGRID/HPRD) [PMID 12753082]; GM2A (HPRD) [PMID 11672434]; GPR156 (IntAct/BioGRID) [PMID 28514442, 33961781]; GPR182 (BioGRID) [PMID 33961781]; GRB2 (IntAct) [PMID 16407827, 17276458]; HACD3 (BioGRID) [PMID 35007762]; HAVCR2 (IntAct/BioGRID) [PMID 28514442, 33961781]; HERC4 (BioGRID) [PMID 33961781, 35007762]; HIF1A (BioGRID) [PMID 26611735]; HNF4A (BIND) [PMID 14988562]; HNRNPH2 (BioGRID) [PMID 35007762]; HSP90AB3P (BioGRID) [PMID 35007762]; HSP90AB4P (BioGRID) [PMID 35007762]; HSPA1A (BioGRID) [PMID 35007762]; HSPA1B (BioGRID) [PMID 35007762]; HSPA2 (BioGRID) [PMID 35007762]; HSPA7 (BioGRID) [PMID 35007762].
PLD2 interacts with HSPA8 (BioGRID) [PMID 33961781]; INSYN1 (BioGRID) [PMID 33961781]; ISYNA1 (BioGRID) [PMID 35007762]; KIAA1549 (BioGRID) [PMID 27034005]; KIFBP (BioGRID) [PMID 35007762]; LCK (HPRD) [PMID 12697812]; LURAP1 (BioGRID) [PMID 33961781]; MAGEA9 (BioGRID) [PMID 33961781]; MAGEA9B (BioGRID) [PMID 33961781]; MCMBP (BioGRID) [PMID 35007762]; MTDH (BioGRID) [PMID 22199357]; MTMR4 (BioGRID) [PMID 28675297]; MTOR (BioGRID/HPRD) [PMID 16837165]; NUPR1 (BioGRID) [PMID 32780723]; OPRM1 (BioGRID/HPRD) [PMID 12519790]; PCCA (BioGRID) [PMID 35007762]; PCCB (BioGRID) [PMID 35007762]; PDP1 (BioGRID) [PMID 33961781]; PEA15 (BioGRID/HPRD) [PMID 10926929]; PHKA2 (BioGRID) [PMID 35007762]; PIH1D1 (BioGRID) [PMID 35007762]; PIP5K1A (HPRD) [PMID 11032811]; PIPSL (BioGRID) [PMID 33961781]; PLCG1 (BIND/BioGRID/HPRD) [PMID 12646582, 14744865]; PLD3 (BioGRID) [PMID 35007762].
PLD2 interacts with POU5F1 (BioGRID) [PMID 26687479]; PPP4R1L (BioGRID) [PMID 33961781]; PPP5C (BioGRID) [PMID 35007762]; PRKCA (BioGRID/HPRD) [PMID 11042115, 11459228]; PRKCD (BioGRID/HPRD) [PMID 11744693]; PRKN (BioGRID) [PMID 36256516]; PTGER3 (BioGRID) [PMID 26186194]; PTGES3 (BioGRID) [PMID 33961781]; RAC2 (IntAct/DIP) [PMID 22106281]; RAMP3 (BioGRID) [PMID 33961781]; RPAP3 (BioGRID) [PMID 35007762]; RPS6KB1 (BioGRID) [PMID 16837165]; RPTOR (BioGRID/HPRD) [PMID 16837165]; SDF4 (BioGRID) [PMID 26186194]; SKAP1 (BioGRID) [PMID 26186194]; SPAG1 (BioGRID) [PMID 35007762]; SPC24 (IntAct/BioGRID) [PMID 26186194, 28514442, 33961781]; SRC (BioGRID) [PMID 12697812]; SRPRA (BioGRID) [PMID 35007762]; STUB1 (BioGRID) [PMID 33961781, 35007762]; STXBP1 (HPRD) [PMID 14744865]; TEX264 (BioGRID) [PMID 26186194, 33961781]; THBS3 (BioGRID) [PMID 26186194]; TMEM169 (BioGRID) [PMID 33961781]; TMEM74 (BioGRID) [PMID 33961781].
PLD2 interacts with TNFRSF19 (IntAct/BioGRID) [PMID 28514442, 33961781]; TOMM34 (BioGRID) [PMID 35007762]; TOMM70 (BioGRID) [PMID 35007762]; TSPAN3 (BioGRID) [PMID 33961781]; TTC1 (BioGRID) [PMID 35007762]; TTC9C (BioGRID) [PMID 33961781]; TUBA1C (BioGRID) [PMID 35007762]; TUBA3C (BioGRID) [PMID 35007762]; TUBA4A (BioGRID) [PMID 33961781]; TUBB (IntAct/BioGRID) [PMID 28514442, 33961781]; TUBB2B (BioGRID) [PMID 35007762]; TUBB4B (BioGRID) [PMID 33961781, 35007762]; UGGT1 (BioGRID) [PMID 35007762]; UNG (IntAct) [PMID 32814053]; URI1 (BioGRID) [PMID 35007762]; VBP1 (BioGRID) [PMID 35007762]; VCPIP1 (BioGRID) [PMID 33961781]; VHL (BioGRID) [PMID 26611735]; VSIG8 (BioGRID) [PMID 33961781]; XPO1 (BioGRID) [PMID 26673895]; ZCCHC10 (BioGRID) [PMID 33961781]; ZNRD2 (BioGRID) [PMID 33961781].